ATPase activity, coupled to movement of substances (GO:0043492)
Caenorhabditis elegans, WormEnrichr library GO Molecular Function 2018

Set type: genes annotated to a Gene Ontology molecular function

Genes (49):
- abch-1 (ABC transporter domain-containing protein)
- abcx-1 (ABC transporter family G domain-containing protein)
- abt-1 (ABC transporter domain-containing protein)
- abt-2 (ABC transporter domain-containing protein)
- abt-4 (ABC transporter domain-containing protein)
- abt-5 (ABC transporter domain-containing protein)
- abt-6 (pseudo)
- cdc-50.B (Cell cycle control protein 50A)
- ced-7 (ABC transporter ced-7;ABC transporter domain-containing protein)
- cft-1 (Cystic Fibrosis Transmembrane conductance regulator homolog)
- chat-1 (CDC50 family protein chat-1)
- haf-1 (HAlF transporter (PGP related))
- haf-2 (ABC-type antigen peptide transporter)
- haf-3 (ABC transmembrane type-1 domain-containing protein)
- haf-4 (ABC-type antigen peptide transporter)
- haf-6 (ABC transporter ATP-binding protein;Mitochondrial potassium channel ATP-binding subunit)
- haf-7 (HAlF transporter (PGP related))
- haf-8 (HAlF transporter (PGP related))
- haf-9 (ABC-type antigen peptide transporter)
- mrp-1 (ABC-type glutathione-S-conjugate transporter)
- mrp-2 (ABC-type glutathione-S-conjugate transporter)
- mrp-3 (ABC transmembrane type-1 domain-containing protein)
- mrp-4 (Multidrug resistance-associated protein 1)
- mrp-5 (Multidrug resistance-associated protein 5)
- mrp-6 (Multidrug resistance-associated protein lethal(2)03659)
- mrp-7 (Multidrug resistance protein mrp-7)
- mrp-8 (Multidrug resistance-associated protein 1)
- pgp-10 (P-GlycoProtein related)
- pgp-11 (P-GlycoProtein related)
- pgp-12 (P-GlycoProtein related)
- pgp-13 (P-GlycoProtein related)
- pgp-14 (P-glycoprotein 14)
- pgp-3 (Multidrug resistance protein pgp-3)
- pgp-4 (P-GlycoProtein related)
- tat-1 (Phospholipid-transporting ATPase tat-1)
- tat-2 (Phospholipid-transporting ATPase)
- tat-3 (Phospholipid-transporting ATPase)
- tat-4 (Phospholipid-transporting ATPase)
- tat-5 (Phospholipid-transporting ATPase;putative phospholipid-transporting ATPase tat-5)
- tat-6 (Phospholipid-transporting ATPase)
- W03G11.2 (uncharacterized protein)
- wht-1 (ABC transporter ATP-binding protein/permease wht-1)
- wht-2 (ABC transporter domain-containing protein)
- wht-3 (ABC transporter ATP-binding protein/permease wht-3;ABC transporter domain-containing protein)
- wht-4 (ABC transporter domain-containing protein)
- wht-5 (ABC transporter domain-containing protein)
- wht-6 (ABC transporter domain-containing protein)
- wht-7 (ABC transporter domain-containing protein)
- wht-8 (ABC transporter domain-containing protein)
